# negative regulation of gene expression, epigenetic

Organism: Candida parapsilosis CDC317
Source: Gene Ontology annotations
Aspect: biological process
Evidence codes: IEA electronic annotation

An epigenetic process that silences gene expression at specific genomic regions through chromatin remodeling either by modifying higher order chromatin fiber structure, nucleosomal histones, or the cytosine DNA methylation.

Genes annotated directly (1):
- ASH2 (Ash2p): acts upstream of or within, IEA

Further genes annotated to more specific terms (20):
- CPAR2_601400 (deubiquitination module subunit)
- CPAR2_406860 (uncharacterized protein)
- RRP6 (exosome nuclease subunit)
- CPAR2_109360 (DNA-directed RNA polymerase II subunit RPB2)
- HSP90 (Hsp90 family chaperone)
- YDJ1 (type I HSP40 co-chaperone)
- RPD31 (histone deacetylase)
- HHT21 (Hht21p)
- CPAR2_102190 (uncharacterized protein)
- CPAR2_803900 (uncharacterized protein)
- CPAR2_207660 (uncharacterized protein)
- POB3 (FACT complex subunit)
- SIN3 (transcriptional regulator)
- POL2 (DNA polymerase epsilon catalytic subunit)
- HDA1 (histone deacetylase)
- CDC68 (chromatin-remodeling protein)
- HST2 (histone deacetylase)
- HST3 (NAD-dependent histone deacetylase)
- SNF2 (SWI/SNF catalytic subunit)
- HHT2 (histone)

Identifier: GO:0045814
Synonyms: down regulation of gene expression, epigenetic; down-regulation of gene expression, epigenetic; downregulation of gene expression, epigenetic
Parent terms: is a negative regulation of gene expression; is a epigenetic regulation of gene expression
Child terms with annotated genes: heterochromatin formation (20)
